Relations of Homo sapiens SELENOM in curated interaction databases, through Pathway Commons

SELENOM interacts with ASPN (BioGRID) [PMID 33961781]; HSPE1 (IntAct/BioGRID) [PMID 32296183]; HTRA4 (IntAct/BioGRID) [PMID 31470122]; KRTAP1-3 (IntAct/BioGRID) [PMID 32296183]; KRTAP10-3 (BioGRID) [PMID 25416956]; KRTAP12-3 (IntAct/BioGRID) [PMID 32296183]; MDFI (IntAct/BioGRID) [PMID 32296183]; MTUS2 (IntAct/BioGRID) [PMID 25416956]; NAT10 (BioGRID) [PMID 33961781]; NENF (IntAct/BioGRID) [PMID 26186194, 28514442, 33961781]; NIPA1 (IntAct/BioGRID) [PMID 32296183]; NOTCH2NLA (IntAct/BioGRID) [PMID 25416956]; RAB11FIP5 (BioGRID) [PMID 31536960]; RAB32 (BioGRID) [PMID 31536960]; REEP4 (IntAct/BioGRID) [PMID 32296183]; SEC11C (IntAct/BioGRID) [PMID 32296183]; SGTB (IntAct/BioGRID) [PMID 32296183]; TGOLN2 (BioGRID) [PMID 35696571]; TMEM31 (BioGRID) [PMID 32296183]; UFL1 (BioGRID) [PMID 33961781].